# PECAPJ15

Organism: Homo sapiens
Source: Harmonizome dataset CCLE Cell Line Gene CNV Profiles
Set type: cell line
Association: gene-cell line associations by copy number variation of gene across cell lines
Measurement: copy number variation by microarray

cell line derived from upper_aerodigestive_tract (Cancer Cell Line Encyclopedia)

High copy number (466):
FANCC, MIR548AU, MIR602, EHMT1, NSMF, ENTPD8, NOXA1, ZMYND19, DPH7, ARRDC1, ARRDC1-AS1, MRPL41, FHOD3, RASEF, PNPLA7, KCNT1, GLT6D1, LCN9, SOHLH1, PPP1R26, LCN1, PPP1R26-AS1, CAMSAP1, OBP2A, PIERCE1,
PAEP, LINC01502, MRPS2, LINC02907, MOCOS, CACNA1B, UBQLN1, IDNK, LOC401557, TLE4, MIR3621, LRRC26, RNF208, NDOR1, SSNA1, SLC34A3, CYSRT1, RNF224, ANAPC2, TMEM203, CIMIP2A, TUBB4B, TPRN, NRARP, EDF1,
PHPT1, MAMDC4, RFK, RPSAP9, FBXW5, C8G, LCN12, CLIC3, PTGDS, PAXX, LCNL1, MIR4479, FOXB2, TRAF2, PSAT1, PCA3, PRUNE2, TUBBP5, TMEM250, ENTR1, PMPCA, NACC2, SNAPC4, UBAC1, TLE1,
C9orf163, SEC16A, INPP5E, CARD9, DNLZ, AJM1, MIR4292, LHX3, STPG3-AS1, STPG3, NELFB, TOR4A, GNA14, VPS13A-AS1, VPS13A, LCN8, DPP7, LCN15, GRIN1, RABL6, GCNT1, CCDC183, CCDC183-AS1, TMEM141, MAN1B1,
LINC02908, ABCA2, NPDC1, SAPCD2, FUT7, ENTPD2, UAP1L1, MAN1B1-DT, MIR4673, HNRNPK, QNG1, MIR7-1, RMI1, GKAP1, SPATA31D3, SPATA31D4, SPATA31D5P, SPATA31D1, FRMD3, TUT7, ISCA1, C9orf153, CEP78, SLC28A3, SNORA17A,
SNHG7, LCN10, LOC100128593, SNORA17B, LCN6, DIPK1B, AGTPBP1, GOLM1, CTSV, SLC71A3P, GAS2L1P2, NUTM2G, AGPAT2, EGFL7, MIR126, MIR4674, NTRK2, NAA35, LOC389765, LOC440173, LOC100506834, LINC02872, LOC494127, GAS1, CTSL3P,
CTSL, KIF27, ZNF510, LOC100499484, LOC441454, SUGT1P4-STRA6LP-CCDC180, LOC441455, PRXL2C, HABP4, PCSK5, ZNF782, LOC100132781, S1PR3, GPSM1, DKFZP434A062, QSOX2, LOC392364, CTSLP8, SPATA31E1, DAPK1, MIR3153, SECISBP2, CKS2, SHC3, SEMA4D,
ZNF367, LOC158434, HSD17B3, SLC35D2, UNQ6494, NXNL2, LOC286238, MIR4289, SPIN1, CDC14B, GADD45G, SPATA31C2, CDK20, MIR4290, LINC01501, LOC286370, DIRAS2, SNORA84, MIR3651, LINC00475, LOC100128076, IARS1, SPTLC1, LINC00092, LOC158435,
SLC39A6, ELP2, NOL8, NFIL3, OMD, LOC100129316, AUH, MIR3910-2, MIR3910-1, MIR4670, ERCC6L2-AS1, LOC100128361, ANKRD19P, BICD2, IPPK, LOC100507346, MIR2278, ROR2, MIR23B, MIR24-1, MIR27B, MIR3074, OGN, ERCC6L2, ASPN,
MIR4291, ZNF484, FGD3, NINJ1, SUSD3, CARD19, FBP1, FBP2, WNK2, NUTM2F, BARX1, ZNF169, PTPDC1, FAM120AOS, FAM120A2P, ECM2, FAM120A, GNAQ, MIRLET7A1, MIRLET7F1, MIRLET7D, LINC02603, LOC100132077, RPRD1A, POP7,
AOPEP, GIGYF1, GNB2, PILRB, MOSPD3, TFR2, ACTL6B, PCOLCE, LRCH4, SAP25, FBXO24, PCOLCE-AS1, AGFG2, PILRA, PPP1R35, NYAP1, TSC22D4, MEPCE, ZCWPW1, SPACDR, SPDYE3, PMS2P1, GPC2, PVRIG, COPS6,
STAG3, MIR4658, GAL3ST4, MBLAC1, TRAPPC14, CNPY4, CASTOR3P, LAMTOR4, TAF6, AP4M1, MIR25, MIR93, MCM7, MIR106B, ZKSCAN1, ZNF3, ZSCAN21, PHF2, MGC72080, AZGP1P1, AZGP1, ATP5MF, CPSF4, ATP5MF-PTCD1, PTCD1,
BUD31, GJC3, TRIM4, OR2AE1, BHLHA15, SLC71A2, LMTK2, GAL, ASNS, CYP3A4, CYP3A43, MIR5692C2, ZNF394, ZKSCAN5, ZNF789, TMEM225B, ZSCAN25, CYP3A7, CYP3A5, CYP3A7-CYP3A51P, ZNF655, ZBED8L, CLDN12, GTPBP10, PDAP1,
EPO, BRI3, TECPR1, TEX47, TESMIN, EXD3, NPTX2, STEAP1, DPY19L2P4, CFAP69, MIR5692A1, SAMD9, ARPC1A, TAC1, SRI, ARPC1B, STEAP4, RUNDC3B, SLC25A40, STEAP2, CYP51A1, MTERF1, AKAP9, RBM48, MGC16142,
LRRD1, GATAD1, ANKIB1, KRIT1, PEX1, MIR3609, TMEM130, ABCB4, FZD1, CDK14, MYH16, KPNA7, DLX5, SAMD9L, DLX6, DLX6-AS1, BAIAP2L1, CENPP, DBF4, SDHAF3, SEM1, HEPACAM2, TFPI2, GNGT1, GNG11,
ABCB1, VPS50, CPT1A, LOC100506136, MIR4652, MIR653, MIR489, SMURF1, CALCR, FAM133B, BET1, COL1A2, ZNF804B, CDK6, LOC100506172, TRRAP, SYK, MIR591, MRPL21, CASD1, ARMC10, NAPEPLD, RPL19P12, PMPCB, PDK4,
PON1, ADAM22, PSMC2, DNAJC2, PON2, PON3, ASB4, PEG10, SGCE, LRRC17, FBXL13, SLC26A5, SRPK2, RELN, LHFPL3-AS1, KMT2E-AS1, SLC25A13, DPY19L2P2, DYNC1I1, LINC01004, KMT2E, PPP1R9A, LHFPL3-AS2, RALGDS, OBP2B,
GBGT1, GTF3C5, ABO, GFI1B, TSC1, GTF3C4, SNORD36B, SNORD36C, MED22, SNORD36A, SNORD24, SURF4, SURF2, REXO4, SURF1, STKLD1, RPL7A, ADAMTS13, ORC5, SPACA9, FAM163B, MYMK, SLC2A6, CACFD1, ADAMTSL2,
TTF1, DDX31, SURF6, BARHL1, MED27, CFAP77, PUS7, IGHMBP2, AK8, DBH, UCK1, SETX, NTNG2, FAM185A, MIR4669, RAPGEF1

Low copy number (57):
C2CD3, KIF6, RAF1, ARL13B, SEMA6D, GUSBP4, SEC24B, ANTXR1, LMTK1, KMT2A, SMYD3, GABRG3, RMST, CPA6, LINC00298, KMT2C, MAP4K3, ZNF626, KCNA3, KCNA2, DRAM2, CEPT1, LRIF1, CD53, CIMAP3,
LAMTOR5, PROK1, CYMP, KCNA10, SLC16A4, PDE1C, KIAA0825, PCSK1, CHI3L2, DENND2D, RAP1A, INKA2-AS1, OVGP1, C1orf162, WDR77, ATP5PB, LINC01160, DDX20, ERBIN, PGBP, INKA2, CHIA, ADORA3, KCND3, ZAN,
CHIAP2, USP22, RAP1GAP2, ANK3, NBEAL1, MAGI1, SPATS2L
